succinyl-CoA binding
Rattus norvegicus, Gene Ontology annotations

Binding to succinyl-CoA, an omega-carboxyacyl-CoA having succinoyl as the S-acyl component.

Identifier: GO:0120226
Synonyms: succinyl-coenzyme A binding
Parent terms: is a acyl-CoA binding
Aspect: molecular function
Evidence codes: ISO sequence orthology; ISS sequence or structural similarity

Genes annotated directly (1):
- Nme1 (NME/NM23 nucleoside diphosphate kinase 1): enables, ISS; ISO
